# positive regulation of mitotic nuclear envelope disassembly

Organism: Canis lupus familiaris
Source: Gene Ontology annotations
Aspect: biological process
Evidence codes: IEA electronic annotation

Any process that activates or increases the frequency, rate or extent of mitotic nuclear envelope disassembly.

Genes annotated directly (1):
- PLK1 (polo like kinase 1): involved in, IEA

Identifier: GO:1905559
Synonyms: positive regulation of mitotic nuclear envelope breakdown; positive regulation of mitotic nuclear envelope catabolism; positive regulation of mitotic nuclear envelope degradation; up regulation of mitotic nuclear envelope breakdown; up regulation of mitotic nuclear envelope catabolism; up regulation of mitotic nuclear envelope degradation
Parent terms: is a positive regulation of cellular component organization; is a positive regulation of cell cycle process; is a regulation of mitotic nuclear envelope disassembly
Regulates: positively regulates mitotic nuclear membrane disassembly
